Organism: Homo sapiens
Source: Enrichr library GWAS Catalog 2025
Set type: genes mapped to variants associated with a trait
Resource: https://www.ebi.ac.uk/gwas

Genes (30):
ARSB, APOE, SCAMP1, PRUNE2, FRMD6, METTL8, TTC27, S100A5, F5, MAGI2, SLC1A7, MROH8, ARID2, LHFPL6, CHD6, EFNA5, IKZF1, VAMP4, TLE1, SELP, CAND1, RPN2, LHFPL2, ZBP1, P4HA3,
PGM2L1, SCAF11, GCFC2, MAL2, COL18A1

Set: HIPPOCAMPAL ATROPHY
